Transcription factor: ZNF44 (zinc finger protein 44)
Species: Homo sapiens
Database: ChEA3 tissue library, all tissues
Content: genes co-expressed with the factor in samples of this tissue

Co-expressed genes (300):
AP002962.1, HTN1, HELB, CCDC122, CFAP69, AL023806.1, INTU, ZNF670-ZNF695, FAM228B, OLA1P3, RP5-1000K24.2, SPATA6L, RPAP2, RP11-10D7.5, LHFPL5, CLN5, RP11-455G16.1, RPS5P2, ZDHHC15, ASB3, HLA-L, MCF2L2, PDE6A, KCNV1, ACOT11,
DDHD1, RP11-307A17.2, CFAP92, FRK, CEP89, ZC3H11D, KCNMB1, LINC02898, CCDC169, TIGD1, AKR1B15, PCDHA4, TCF23, RP11-551L14.4, FOXL2NB, EFCAB3, CCDC30, ZNF471, NXNL2, WTIP, EPB41L4A, CATSPERB, PKD1L2, AC008072.1, C2orf92,
TPH2, ALG11, ZNF470, MDM4, ODF2L, INO80C, MEIOC, TMEM212, ZNF793, SLC22A25, ZBTB8B, ZNF442, FBXO15, CCDC125, RP11-646I6.3, SHC4, KCNE4, C2orf81, OPRD1, SLFN12L, MIPOL1, PGBD2, RP11-484L7.2, HCAR1, ASPA,
REXO1L1P, ZNF814, AGO3, OR11A1, ZNF713, TRIM73, ZBTB25, RP11-536C10.3, TSLIG3C, DYNAP, CA5B, ZNF37A, TEX9, GSTO2, CATSPERG, RP11-44F14.1, NOPCHAP1, SHISA9, SPTLC3, CFAP97D1, USHBP1, RSPRY1, LDHAL6CP, MBD5, YWHAQP5,
LCLAT1, C12orf76, ADAMTSL3, ASTN2, WDPCP, CCDC38, CABP4, CTC-281F24.3, SAG, TOGARAM2, FAM221A, RP11-153M7.3, CYB5R5, ZSCAN30, TEX35, WHAMMP3, TCAF2, IP6K2, ANKRD44, EPPIN, GPR82, DRC8, GALR1, HSD17B2, FSIP2,
CCDC144A, RP11-526A4.1, LRCH3, ALPK1, SLC14A2, AP4S1, EYS, AC156455.2, ZNF37BP, POU5F2, C4orf36, TMEM182, DAP3P1, SFT2D2, TMC2, FAM241A, MTRFR, ZDHHC20P1, CPLX4, U2AF1L4, IGFL4, RP11-74M13.4, CTD-2554C21.2, CRX, OPHN1,
CA5A, CRYZL1, SHISAL2A, CEACAM22P, KIAA1328, RP5-1063M23.3, C6orf62, RP11-10O17.1, CREBRF, CYSLTR1, RPS6KA5, TMEM78, ERVW-1, EFCAB12, RNF125, FCRL5, SCART1, F2RL3, ZNF506, KIAA2012, DMAC2L, GRAMD4P3, ABCA9, N4BP2L2, KLRD1,
PCDHGA8, RP1-76C18.1, ACKR2, ATP9B, PCDHB13, TRMT10B, ZNF587, MYLK3, ARHGAP28, IL12RB1, POLB, CLLU1, POC1B, SULT1C5P, KIR3DX1, GTF2IP7, POLN, EFCAB6, PATE4, MPV17L, STMND1, CDKL5, HTRA4, THUMPD1, SMAD2,
DNAJB13, ZNF586, ZNF568, CFL1P1, CCDC90B, NCMAP, ZNF675, RGPD5, KYNU, P2RY14, CTD-2206N4.4, TTC34, KMT2E, CRACR2A, ZNF292, GLIPR1L2, TRAPPC2, POTEC, SFXN2, NIPSNAP3B, WFDC1, CTD-3138B18.4, ZNF791, CNOT2, KLF8,
CAPS2, AP000866.1, ATP1A4, CRPPA, CPLANE1, EFCAB5, NDUFA9, ZNF445, CNR2, ACBD7, ZNF19, P2RX5-TAX1BP3, B4GALNT2, GYG2P1, OTOA, RP11-169L17.3, MYCBPAP, AC000367.1, IPO5P1, KIN, RP11-453N18.1, ZNF549, BCAS4, ZNF626, CLN3,
CYB5R4, ITPRID1, AC110926.4, PABPC1P11, AP006285.1, AP006285.2, C12orf60, TMEM236, ZNF621, ATP10B, ANKRD20A4P, TSPAN10, ZNF8, RP11-58E21.1, TMEM192, ZNF347, ZNF519, ZNF283, STK33, ATP6AP1L, SRD5A1, SULT1B1, RP11-568K15.1, SMG1P4, LINS1,
LINC00680, CRYBB2P1, NPFFR1, CATSPER2, CHRM5, ZNF891, LINC00674, RP11-9J18.1, LRRC74B, ZNF480, POLR1HASP, ORC4, ZNF583, ADAM32, AL365202.1, AMD1P4, IARS2P1, ZNF280D, HAP1, ZNF486, GABPB2, ARL17B, RNASEL, CYP27C1, ZNF737
